# positive regulation of glutamate secretion (GO:0014049)

Organism: Rattus norvegicus
Source: miEAA, GO Annotations indirect mature

microRNAs (3):
rno-miR-30a-5p rno-miR-292-5p rno-miR-30e-5p
